# G1/S transition of mitotic cell cycle

Organism: Gallus gallus
Source: Gene Ontology annotations
Aspect: biological process
Evidence codes: IBA biological aspect of ancestor; IEA electronic annotation; ISA sequence alignment; ISS sequence or structural similarity

The mitotic cell cycle transition by which a cell in G1 commits to S phase. The process begins with the build up of G1 cyclin-dependent kinase (G1 CDK), resulting in the activation of transcription of G1 cyclins. The process ends with the positive feedback of the G1 cyclins on the G1 CDK which commits the cell to S phase, in which DNA replication is initiated.

Genes annotated directly (7):
- USP37 (ubiquitin specific peptidase 37): involved in, IBA; IEA; ISS
- CCND1 (cyclin D1): involved in, ISS; IBA
- A0A8V0Z9W4: involved in, IBA; IEA
- LATS2 (large tumor suppressor kinase 2): involved in, IBA; IEA
- TRIM71 (tripartite motif containing 71): involved in, ISS
- PLK2 (polo like kinase 2): involved in, IBA; IEA
- ATVR1 (serine/threonine-protein kinase receptor): involved in, ISA PMID:10885742

Genes annotated directly: involved in, IEA (10):
ACVR1B, CDKN1B, E2F3, HINFP, MYC, PLK3, POLE, RCC1, RPS6KB1, SKP2

Genes annotated directly: involved in, IBA (17):
CCND2 CCNA2 CCNG1 CCNJL FBXO43 CCNE1 CCNJ CCNI2 CCND3 CCNF CCNA1 CCNO CCNB1 CCNB3 LATS1 GPR132 CCNI

Identifier: GO:0000082
Parent terms: is a mitotic cell cycle phase transition; is a cell cycle G1/S phase transition
